GO term: Rho protein signal transduction
Species: Arabidopsis thaliana
Database: Gene Ontology annotations
Description: An intracellular signaling cassette in which a small monomeric GTPase of the Rho subfamily relays a signal.
Identifier: GO:0007266
Synonyms: Rho mediated signal transduction
Parent terms: is a small GTPase-mediated signal transduction
Aspect: biological process
Evidence codes: IBA biological aspect of ancestor; IEA electronic annotation

Genes annotated directly (3):
- SCN1 (Immunoglobulin E-set superfamily protein): involved in, IEA; IBA
- AT1G62450 (Immunoglobulin E-set superfamily protein): involved in, IEA; IBA
- AT1G12070 (Immunoglobulin E-set superfamily protein): involved in, IEA; IBA
